chemical compound accumulation: decreased (alanine)
Saccharomyces cerevisiae S288C, Saccharomyces Genome Database phenotype annotations

Parent terms: is a chemical compound accumulation: decreased

Genes whose perturbation gives this phenotype (27):
- YRR1 (Yrr1p): null, systematic mutation set PMID:27693354
- SAP155 (Sap155p): null, systematic mutation set PMID:27693354
- ARO8 (bifunctional 2-aminoadipate transaminase/aromatic-amino-acid:2-oxoglutarate transaminase): null, systematic mutation set PMID:27693354
- BAT1 (branched-chain-amino-acid transaminase BAT1): null, classical genetics, minimal, reduction in the intracellular levels of alanine PMID:37497662
- CUE3 (Cue3p): null, systematic mutation set PMID:27693354
- ADE17 (bifunctional phosphoribosylaminoimidazolecarboxamide formyltransferase/IMP cyclohydrolase ADE17): null, systematic mutation set PMID:27693354
- REG1 (protein phosphatase regulator REG1): null, systematic mutation set PMID:27693354
- AVT7 (Avt7p): null, systematic mutation set PMID:27693354
- YOR199W: null, systematic mutation set PMID:27693354
- GON7 (chromatin DNA-binding EKC/KEOPS complex subunit GON7): null, systematic mutation set PMID:27693354
- SSN2 (Ssn2p): null, systematic mutation set PMID:27693354
- GEA2 (Arf family guanine nucleotide exchange factor GEA2): null, systematic mutation set PMID:27693354
- PAF1 (Paf1p): null, systematic mutation set PMID:27693354
- PER1 (Per1p): null, systematic mutation set PMID:27693354
- AIM29 (Aim29p): null, systematic mutation set PMID:27693354
- ROT2 (glucan 1,3-alpha-glucosidase ROT2): null, systematic mutation set PMID:27693354
- RIM20 (Rim20p): null, systematic mutation set PMID:27693354
- DEG1 (pseudouridine synthase DEG1): null, systematic mutation set PMID:27693354
- RML2 (mitochondrial 54S ribosomal protein uL2m RML2): null, systematic mutation set PMID:27693354
- YMC2 (organic acid transporter): null, systematic mutation set PMID:27693354
- YIL046W-A (uncharacterized protein): null, systematic mutation set PMID:27693354
- ALT1 (alanine transaminase ALT1): null, systematic mutation set PMID:27693354
- CDC73 (Cdc73p): null, systematic mutation set PMID:27693354
- HHY1 (Hhy1p): null, systematic mutation set PMID:27693354
- BUD31 (U2 snRNP complex subunit BUD31): null, systematic mutation set PMID:27693354
- NPR3 (Npr3p): null, systematic mutation set PMID:27693354
- GAT1 (Gat1p): null, systematic mutation set PMID:27693354
